Relations of Homo sapiens SOX7 in curated interaction databases, through Pathway Commons

SOX7 interacts with ADNP2 (IntAct) [PMID 35016035]; APBB2 (IntAct) [PMID 32814053]; APP (BioGRID) [PMID 21832049]; ARID1A (IntAct) [PMID 35016035]; ARID1B (IntAct) [PMID 35016035]; ARID2 (IntAct) [PMID 35016035]; ARID3B (IntAct) [PMID 35016035]; ARID5B (IntAct) [PMID 35016035]; BACH2 (IntAct) [PMID 35016035]; BAHCC1 (IntAct) [PMID 35016035]; BCL11B (IntAct) [PMID 35016035]; BCOR (IntAct) [PMID 35016035]; BCORL1 (IntAct) [PMID 35016035]; BRD7 (IntAct) [PMID 35016035]; C15orf39 (IntAct) [PMID 35016035]; CASZ1 (IntAct) [PMID 35016035]; CECR2 (IntAct) [PMID 35016035]; CHD7 (IntAct) [PMID 35016035]; CREBBP (IntAct) [PMID 35016035]; DOT1L (IntAct) [PMID 35016035]; DPF2 (IntAct) [PMID 35016035]; E2F1 (BIND) [PMID 12629508]; EP300 (IntAct) [PMID 35016035]; EWSR1 (BioGRID) [PMID 24999758]; FBRS (IntAct) [PMID 35016035].
SOX7 interacts with FOXP1 (IntAct) [PMID 35016035]; FOXP4 (IntAct) [PMID 35016035]; GLRX3 (IntAct/BioGRID) [PMID 25416956]; HOXD13 (IntAct) [PMID 35016035]; HTT (IntAct) [PMID 32814053]; JMJD1C (IntAct) [PMID 35016035]; KDM2B (IntAct) [PMID 35016035]; KDM6A (IntAct) [PMID 35016035]; KMT2C (IntAct) [PMID 35016035]; KMT2D (IntAct) [PMID 35016035]; MACROH2A1 (IntAct) [PMID 35016035]; MAML1 (IntAct) [PMID 35016035]; NCOA1 (IntAct) [PMID 35016035]; NCOA2 (IntAct) [PMID 35016035]; NCOA3 (IntAct) [PMID 35016035]; NCOR2 (IntAct) [PMID 35016035]; NFIB (IntAct) [PMID 35016035]; PAXIP1 (IntAct) [PMID 35016035]; PBRM1 (IntAct) [PMID 35016035]; PHF21A (IntAct) [PMID 35016035]; PRDM16 (IntAct) [PMID 35016035]; PRR12 (IntAct) [PMID 35016035]; RB1 (BIND) [PMID 12629508]; RBM14 (IntAct) [PMID 35016035]; RBM20 (IntAct) [PMID 35016035].
SOX7 interacts with RBPJ (IntAct) [PMID 35016035]; RESF1 (IntAct) [PMID 35016035]; RREB1 (IntAct) [PMID 35016035]; SALL1 (IntAct) [PMID 35016035]; SATB2 (IntAct) [PMID 35016035]; SCAI (IntAct/BioGRID) [PMID 32296183]; SMAD5 (BIND/IntAct/BioGRID/HPRD) [PMID 15231748]; SMAD7 (BIND/IntAct/BioGRID/HPRD) [PMID 15231748]; SMARCA2 (IntAct) [PMID 35016035]; SMARCA4 (IntAct) [PMID 35016035]; SMARCC1 (IntAct) [PMID 35016035]; SMARCC2 (IntAct) [PMID 35016035]; SMARCD2 (IntAct) [PMID 35016035]; SOX21 (IntAct) [PMID 35016035]; SOX5 (IntAct) [PMID 35016035]; TCF20 (IntAct) [PMID 35016035]; TCF7L2 (IntAct) [PMID 35016035]; TET2 (IntAct) [PMID 35016035]; TLE1 (IntAct) [PMID 35016035]; TLE3 (IntAct) [PMID 35016035]; TNRC18 (IntAct) [PMID 35016035]; TRIM24 (IntAct) [PMID 35016035]; TRIM33 (IntAct) [PMID 35016035]; TRPS1 (IntAct) [PMID 35016035]; WIZ (IntAct) [PMID 35016035].
SOX7 interacts with ZEB2 (IntAct) [PMID 35016035]; ZFHX4 (IntAct) [PMID 35016035]; ZFPM2 (IntAct) [PMID 35016035]; ZMIZ2 (IntAct) [PMID 35016035]; ZNF292 (IntAct) [PMID 35016035]; ZNF518B (IntAct) [PMID 35016035]; ZNF608 (IntAct) [PMID 35016035]; ZNF609 (IntAct) [PMID 35016035].